Compound: Thiocolchicoside
Species: Homo sapiens
Database: DSigDB
Evidence: PubChem bioassay activity

Targets (2):
- ABCB1 (ATP binding cassette subfamily B member 1)
- CFTR (CF transmembrane conductance regulator): AC50_uM 50.0 uM
